BioPlanet 2019
Organism: Homo sapiens
Source: Enrichr
Each entry lists genes taking part in a curated pathway.

## Phosphatidylglycerol biosynthesis
Genes: CDS2, PGS1, PLD6, PLD2, PLD1, PLD4, PLD3

## Phospholipase C delta-1 interactions in phospholipid-associated cell signaling
Genes: TGM2, PLCD1, PRKCB, PRKCA, ADRA1B

## Phosphorylation of Emi1
Genes: CCNB1, FZR1, PLK1, FBXO5, CDK1, CDC20

## Polo-like kinase 3 (PLK3) pathway
Genes: CCNE1, PLK3, CHEK2, TP53, CDC25C

## Post-transcriptional silencing by small RNAs
Genes: AGO4, AGO2, AGO3, AGO1, TNRC6A, TNRC6B, TNRC6C

## Pre-NOTCH Processing in the endoplasmic reticulum
Genes: NOTCH3, POGLUT1, NOTCH4, NOTCH1, NOTCH2, POFUT1

## Pregnenolone biosynthesis
Genes: STARD4, STARD5, STARD6, AKR1B1, CYP11A1, STAR

## Proepithelin conversion to epithelin and wound repair control
Genes: CXCL8, CELA2A, CELA3B, CELA2B, GRN, SLPI, CELA1, ELANE

## Proteolysis and signaling pathway of Notch
Genes: NOTCH1, ADAM17, FURIN, PSEN1, DLL1, RBPJ

## Pyrimidine biosynthesis
Genes: DCTD, DUT, CAD, TYMS, UMPS, DHODH

## RNA polymerase II C-terminal domain phosphorylation and interaction with capping enzyme
Genes: RNGTT, RNMT, ERCC2, ERCC3, GTF2H1, GTF2H2, GTF2H3, GTF2H4

## RSK activation
Genes: RPS6KA6, RPS6KA1, PDPK1, RPS6KA3, RPS6KA2, MAPK1

## Recruitment of repair and signaling proteins to double-strand breaks
Genes: MDC1, H2AX, MRE11, NBN, ATM, BRCA1, TP53BP1, RAD50

## Recycling of eIF2-GDP complex
Genes: EIF2B5, EIF2B4, EIF2B3, EIF2B2, EIF2S3, EIF2B1, EIF2S2, EIF2S1

## Relaxin receptors
Genes: RLN3, RLN2, RXFP1, INSL3, RXFP2, RXFP3, INSL5, RXFP4

## S6K1 signaling
Genes: EIF4B, RPTOR, EEF2K, RPS6KB1, RPS6, MLST8, EIF4G1, MTOR

## SARS coronavirus protease
Genes: ANPEP, CKM, NUCLEOLIN, GPT, EIF4E, FBL, MAPK14

## SLC26 family multifunctional anion exchangers
Genes: SLC26A1, SLC26A3, SLC26A2, SLC26A9, SLC26A4, SLC26A7, SLC26A6

## SREBP control of lipid biosynthesis
Genes: MBTPS1, SREBF1, MBTPS2, SREBF2, HMGCS1, SCAP, LDLR, LIMA1

## Sema4D-mediated inhibition of cell attachment and migration
Genes: RHOA, RRAS, SEMA4D, MET, RAC1, PLXNB1, RND1, ARHGAP35

## Serotonin and melatonin biosynthesis
Genes: AANAT, TPH2, DDC, TPH1, ASMT

## Shuttle for transfer of acetyl groups from mitochondria to the cytosol
Genes: ACLY, SLC25A1, PC, PDHA1, ME1, SLC25A11, MDH1, CS

## Signaling by EGFR
Genes: EGF, SRC, LRIG1, GRB2, EGFR, SOS1

## Small interfering RNA (siRNA) biogenesis
Genes: AGO4, AGO2, AGO3, DICER1, AGO1, TARBP2

## Small leucine-rich proteoglycan (SLRP) molecules
Genes: LUM, EPYC, BGN, FMOD, KERA, DCN

## Sodium-coupled phosphate cotransporters
Genes: SLC34A3, SLC20A2, SLC34A2, SLC34A1, SLC20A1

## Sodium-coupled sulphate, di- and tri-carboxylate transporters
Genes: SLC13A2, SLC13A3, SLC13A4, SLC13A5, SLC13A1

## Spermatogenesis regulation by CREM
Genes: XPO1, ADCY1, FSHB, FSHR, CREM, FHL5, KIF17

## Stabilization of mRNA by HuR
Genes: SET, XPO1, PRKCD, ANP32A, TNFSF13, NUP214, PRKCA, ELAVL1

## Sulfide oxidation to sulfate
Genes: TST, ETHE1, SLC25A10, SQOR, SUOX

## Support of platelet aggregation by Eph kinases and ephrins
Genes: ITGB1, LYN, ACTA1, RAP1B, SELP, EPHB1, FYN, EPHA4

## TSP1-induced apoptosis in microvascular endothelial cell
Genes: JUN, GZMA, FOS, CASP3, THBS1, FYN, CD36, MAPK14

## Tachykinin receptors bind tachykinins
Genes: TACR3, TACR1, TAC3, TACR2, TAC1

## Telomerase RNA component gene hTERC transcriptional regulation
Genes: RB1, SP1, NFYB, SP3, NFYC, TERC, NFYA

## Telomere extension by telomerase
Genes: RUVBL1, WRAP53, DKC1, TERT, RUVBL2, NHP2

## Terminal pathway of complement
Genes: C8G, C5, C6, C7, C9, C8A, C8B

## Thiamine metabolism
Genes: MTMR1, MTMR2, NFS1, THTPA, TPK1, MTMR6, PHPT1, MTMR7

## Thyroxine biosynthesis
Genes: IYD, TPO, DIO1, DIO2, DIO3, CGA, SLC5A5, TSHB

## Transcription factor regulation of microRNAs related to cardiac hypertrophy
Genes: TGFB1, PPP3R1, MYEF2, RASGRF1, STAT3, AKT1, AKT2, NFKB1

## Transport of nucleosides and free purine and pyrimidine bases across the plasma membrane
Genes: SLC28A1, SLC28A3, SLC29A2, SLC28A2, SLC29A1, SLC29A4, SLC29A3

